glycerol-3-phosphate dehydrogenase (NAD+) activity
Drosophila melanogaster, Gene Ontology annotations

Catalysis of the reaction: NAD+ + sn-glycerol 3-phosphate = dihydroxyacetone phosphate + H+ + NADH.

Identifier: GO:0141152
Synonyms: alpha-glycerol phosphate dehydrogenase (NAD) activity; alpha-glycerophosphate dehydrogenase (NAD) activity; glycerol phosphate dehydrogenase (NAD) activity; glycerol-3-phosphate dehydrogenase (NAD) activity; glycerol-3-phosphate dehydrogenase [NAD+] activity; glycerophosphate dehydrogenase (NAD) activity
Parent terms: is a glycerol-3-phosphate dehydrogenase [NAD(P)+] activity
Aspect: molecular function
Evidence codes: IDA direct assay; IEA electronic annotation; IMP mutant phenotype; ISS sequence or structural similarity

Genes annotated directly (3):
- Gpdh1 (Glycerol-3-phosphate dehydrogenase 1): enables, IDA PMID:109448; IMP PMID:35536221; IDA PMID:405967; IDA PMID:4204332; 1 more
- Gpdh2 (Glycerol-3-phosphate dehydrogenase 2): enables, IEA; ISS
- Gpdh3 (Glycerol-3-phosphate dehydrogenase 3): enables, IEA; ISS
